ZBTB4
Homo sapiens, miEAA, miRTarBase mature

microRNAs (63):
hsa-miR-106a-5p, hsa-miR-106b-5p, hsa-miR-122-5p, hsa-miR-1226-3p, hsa-miR-1236-5p, hsa-miR-1252-5p, hsa-miR-130a-3p, hsa-miR-130b-3p, hsa-miR-17-5p, hsa-miR-181a-5p, hsa-miR-181b-5p, hsa-miR-181c-5p, hsa-miR-181d-5p, hsa-miR-186-5p, hsa-miR-19a-3p, hsa-miR-19b-3p, hsa-miR-20a-5p, hsa-miR-20b-5p, hsa-miR-300, hsa-miR-301a-3p, hsa-miR-301b-3p, hsa-miR-30d-5p, hsa-miR-3155a, hsa-miR-3155b, hsa-miR-331-3p,
hsa-miR-3666, hsa-miR-381-3p, hsa-miR-3915, hsa-miR-3926, hsa-miR-3928-3p, hsa-miR-4295, hsa-miR-431-5p, hsa-miR-4311, hsa-miR-4433b-3p, hsa-miR-4476, hsa-miR-4524a-3p, hsa-miR-454-3p, hsa-miR-4711-3p, hsa-miR-483-3p, hsa-miR-484, hsa-miR-518a-5p, hsa-miR-519a-3p, hsa-miR-519b-3p, hsa-miR-519c-3p, hsa-miR-519d-3p, hsa-miR-526b-3p, hsa-miR-527, hsa-miR-548az-5p, hsa-miR-548s, hsa-miR-548t-5p,
hsa-miR-615-3p, hsa-miR-652-3p, hsa-miR-663b, hsa-miR-671-5p, hsa-miR-6828-5p, hsa-miR-6847-5p, hsa-miR-6876-5p, hsa-miR-7108-5p, hsa-miR-7160-5p, hsa-miR-766-5p, hsa-miR-7974, hsa-miR-93-5p, hsa-miR-99a-5p
